PMC10322668-Table 7.xlsx-miRNet Node Table UP miRNAs-Unnamed 1
Homo sapiens, Enrichr library Rummagene signatures

Study: PMC10322668
Set type: gene sets mined from supplementary tables of open-access papers
Resource: https://rummagene.com/

Labelled up (269):
AAK1, ACER2, ACTA1, ACTG1, ACTR2, ADH5, AGAP1, AGO1, AGO2, AHR, AK4, AK4P3, AKT1, AKT3, AMD1, ANKRD33B, AP1S1, AP3M1, APC, ARCN1, ARHGAP32, ARID3A, ARL8B, ATP5MC3, BCAT1,
BCL2, BCL2L11, BCL7A, BIRC8, BRCA1, BRI3BP, BRWD1, C8orf44-SGK3, CALU, CAND1, CARD10, CCDC169, CCDC6, CCND1, CCNG1, CDC5L, CDK6, CDKN1A, CHD7, CHD9, CHEK1, CPEB4, CPT1A, CREBRF, CRK,
CRX, CRY2, CSTF2T, CTC1, CXCL5, CXCL6, CYCS, CYP20A1, DARS2, DCAF4, DCAF4L1, DCAF4L2, DDHD2, DNAL1, DRAXIN, DUSP18, DYRK1A, DYRK2, ECHDC1, EEF2, EGFR, EIF3C, EIF3CL, EIF5, ELOC,
EMP2, EPB41, EPHA4, ERBB2, ESYT2, EZH2, FAM241A, FAS, FASLG, FBXL18, FBXW7, FGF2, FOXJ3, FOXN2, FOXO1, FUT2, FUT2BP, FXN, GGCX, GID4, GK5, GLUL, GOLGA4, GP5, GPM6B,
GSK3B, H1-4, H2AC18, H2AC19, HIPK3, HMGA1, HMGB1, HMGB2, HNRNPF, HOXA3, HOXA9, ICOSLG, IER3IP1, IFIT3, IGF1, IGF1R, IRAK1, KATNAL1, KCNJ6, KCNN3, KDM1A, KIAA1143, KIRREL1, KLHL15, KLRD1,
KPNA2, LGSN, LMNB2, LRATD2, MAF, MAT2A, MATR3, MAZ, MEF2D, MET, MIEF2, MNT, MPL, MPP2, MRE11, MT-CO1, MTFR1L, MXD1, MYD88, MYO6, NACC1, NDST1, NF1, NFIB, NFIC,
NFKB1, NOTCH1, NPTX1, NR2C2, NUCLEOLIN, NUFIP2, NUP50, OLFML2A, PACS2, PARP1, PDGFB, PFAS, PHACTR2, PIM1, PLAGL2, PLK1, POLL, POLR3D, PPARA, PRIM1, PRRC2A, PSME3, PTAR1, PTEN, PTGES2,
QTMAN, RAB14, RAB32, RAB5B, RAB8A, RANGAP1, RAP1B, RAP1BL, RASGRP3, RASL10B, RBBP4, REL, REST, RIMOC1, RMND5A, RNF19B, RORA, RRAD, RREB1, RUNX1T1, RUSF1, SAR1A, SERBP1, SERTAD2, SFRP1,
SGK3, SGPL1, SH3TC2, SKI, SKIL, SLC10A3, SLC11A2, SLC12A7, SLC38A2, SLC7A5, SLC8A1, SMC1A, SMCHD1, SOD2, SOX4, SP1, SPAG9, SPATA13, SPRING1, SPRY4, SRPK1, STAU1, STK4, STXBP2, SUGT1,
SURF4, TAOK1, TBL1XR1, TGFBR3, THBS1, TIMP3, TJAP1, TJP1, TMBIM6, TMEM167A, TOR2A, TPM1, TPM3, TRIB1, TSC22D2, TTLL12, TUBB2A, TXNIP, TXNRD1, UBE2K, UBXN2B, ULK2, VEGFA, VMP1, VPS37B,
WDR33, WIZ, XIAP, YKT6, YWHAG, YWHAZ, ZBTB46, ZNF117, ZNF490, ZNF595, ZNF609, ZNF618, ZNF708, ZNF716, ZNF718, ZNF726, ZNF728, ZNF732, ZNF90
